Organism: Gallus gallus
Source: Gene Ontology annotations
Aspect: biological process
Evidence codes: IEA electronic annotation

Genes annotated directly (1):
- DLX2 (distal-less homeobox 2): involved in, IEA

GO term: positive regulation of amacrine cell differentiation
Any process that activates or increases the frequency, rate or extent of amacrine cell differentiation.
Identifier: GO:1902871
Synonyms: positive regulation of amacrine neuron differentiation; up regulation of amacrine cell differentiation; up regulation of amacrine neuron differentiation; up-regulation of amacrine cell differentiation; up-regulation of amacrine neuron differentiation; upregulation of amacrine cell differentiation
Parent terms: is a positive regulation of neuron differentiation; is a regulation of amacrine cell differentiation
Regulates: positively regulates amacrine cell differentiation
